Rotamase Pin1 (PIN1)
Therapeutic Target Database, clinical trial target

Gene: PIN1
Synonyms: Prolyl isomerase Pin1; Peptidyl-prolyl cis-trans isomerase Pin1; Peptidyl-prolyl cis-trans isomerase NIMA-interacting 1; Peptidyl prolyl cis/trans isomerase Pin1; PPIase Pin1
Class: Cis-trans-isomerase
EC number: EC 5.2.1.8
Function: By inducing conformational changes in a subset of phosphorylated proteins, acts as a molecular switch in multiple cellular processes (, Ref. 21). Displays a preference for acidic residues located N-terminally to the proline bond to be isomerized. Regulates mitosis presumably by interacting with NIMA and attenuating its mitosis-promoting activity. Down-regulates kinase activity of BTK. Can transactivate multiple oncogenes and induce centrosome amplification, chromosome instability and cell transformation. Required for the efficient dephosphorylation and recycling of RAF1 after mitogen activation. Binds and targets PML and BCL6 for degradation in a phosphorylation-dependent manner. Acts as a regulator of JNK cascade by binding to phosphorylated FBXW7, disrupting FBXW7 dimerization and promoting FBXW7 autoubiquitination and degradation: degradation of FBXW7 leads to subsequent stabilization of JUN. May facilitate the ubiquitination and proteasomal degradation of RBBP8/CtIP through CUL3/KLHL15 E3 ubiquitin-protein ligase complex, hence favors DNA double-strand repair through error-prone non-homologous end joining (NHEJ) over error-free, RBBP8-mediated homologous recombination (HR). Peptidyl-prolyl cis/trans isomerase (PPIase) that binds to and isomerizes specific phosphorylated Ser/Thr-Pro (pSer/Thr-Pro) motifs.

Drugs by highest clinical status
Phase 3: Avastin+/-Tarceva (inhibitor)
Investigative: (R,)-2-(2-naphthamido)-5-phenylpent-4-enoic acid (inhibitor); (R)-2-(2-naphthamido)-3-p-tolylpropanoic acid (inhibitor); 3,6,9,12,15,18-HEXAOXAICOSANE (inhibitor); (R)-3-(2-naphthamido)-4-m-tolylbutanoic acid (inhibitor); (R)-2-(2-naphthamido)-3-m-tolylpropanoic acid (inhibitor); (R)-2-(2-naphthamido)-5-phenylpent-4-ynoic acid (inhibitor); Ac-Phe-D-Thr(PO3H2)-Pip-Nal-Gln-NH2 (inhibitor); Ac-Phe-Thr(PO3H2)-Pip-Nal-Gln-NH2 (inhibitor); Ac-Bth-Thr(PO3H2)-Pip-Nal-Gln-NH2 (inhibitor); Beta-(2-Naphthyl)-Alanine (inhibitor)
